inhibitory postsynaptic potential (GO:0060080)
Rattus norvegicus, miEAA, GO Annotations indirect mature

microRNAs (7):
rno-let-7d-5p, rno-miR-10b-5p, rno-miR-124-3p, rno-miR-134-5p, rno-miR-206-3p, rno-miR-30e-5p, rno-miR-376b-5p
